Organism: Arabidopsis thaliana
Source: AGRIS AtRegNet (part 5 of 6)

DAP-seq targets, PMID 27203113, continued:
AT4G31740, AT2G37440, VPS11, AT3G44650, AT5G52055, AT2G03580, AT1G64065, ABCG15, AT1G50820, AT1G53635, AT3G62190, YUC8, AT4G28410, AT3G14190, AT3G61960, AT4G25580, AT5G27920, AT1G49740, AT4G37850, ZR3, AT4G30470, AT1G60130, AT1G67800, TIM17-3, AT5G58830,
KCS10, AT1G42703, AT1G70985, ckl10, AT5G38396, AT3G06545, MHK, AT4G32860, AT1G44810, AT2G25190, AT4G26660, AT5G48900, AGL65, AT4G04630, HB1, ARFB1A, AT3G50850, EER4, ABCC5, SKP2A, AT2G04730, AT3G27420, AT1G64180, FOLK, AT3G07568,
AT3G30830, AT1G23149, LINC2, AT4G10140, NS1, AT4G22960, ALPHA-SNAP2, DEG12, AT1G47271, AT5G53750, AT5G28920, YLS5, AT1G71020, MYB49, QUL1, AT4G34690, AT4G07990, AT4G12500, PP2-A2, EMB2794, AT5G17540, PSL4, AT1G22670, CPK6, AT1G62270,
CAM5, HDG9, AT1G18660, AT5G53800, AT5G39230, AT1G01240, QWRF6, AT2G14930, AT3G02700, AT1G55200, AT4G14450, AT2G36350, AT5G42280, AT2G07635, AT2G21655, AT1G43680, ELO3, PELPK2, AT3G19030, GAE5, RCA, AT3G17365, AT5G48970, AT5G60945, ACR3,
AT1G18382, AT1G70790, AIP2, LHCA4, AT3G01350, AT3G57785, APG8A, AT3G33169, AT4G22790, AT3G17270, DPE2, AT3G32917, AT3G26460, AT5G51260, AT4G12520, AT3G25795, AT1G49310, AT2G22600, IAMT1, AT5G49690, AT2G41800, AT5G28560, AT1G27220, AT4G02620, ATBFRUCT1,
FIP1[V], AT3G46190, UBC6, AT2G35080, AT2G15500, AT1G61795, AT1G19410, AT1G70960, AT2G38160, AT1G69470, ING1, AT2G40360, LBD8, CIP7, AGL28, AT2G27710, AT2G44820, AT5G06685, AT4G25433, GATA1, CYP71A25, AT2G41640, AT1G49110, AHL22, AT3G22580,
AT5G57010, AT3G22270, AT2G01220, AT3G21460, AT1G69420, AGP23, CSLC04, ASA1, AT1G14570, AT4G24025, AT2G19320, AT1G03760, AT5G46850, AT3G26440, AT1G68220, AT4G18975, AT3G01472, AT4G39160, GSK1, AT2G23450, AT3G51130, MLO13, WOX14, AT1G08890, AT2G33720,
AT3G27610, AT5G06810, AT3G49820, AT3G30183, CYTC6A, AT3G29755, AT2G38250, BBX28, MAKR3, HSBP, AT3G59068, AT4G06491, RK3, CW14, AT4G27590, AT3G20620, AT4G13040, KIN11, ALY3, AT3G14360, AT4G33290, AT4G36170, AT1G15430, AT4G23370, MTHFR1,
CLE20, AT1G31730, AT4G15730, AT4G26790, C/VIF1, DUF9, AT3G48840, MIR172b, MYB78, AT5G04670, AT1G25230, SAG29, ENT4, RWA3, EMB2719, AT5G26233, POLGAMMA2, ASL5, AT2G04290, AT3G63070, FBR12, AT1G48100, AT5G58110, ATERDJ2B, AT1G66080,
AT4G11190, AT4G22810, SPL12, AT5G65685, AT1G73490, ACBP3, AT2G27240, AT5G23390, AT2G47280, MLO6, AT5G55180, AT1G65920, AT1G58040, AT2G43700, GRP5, AT1G35930, AT2G20835, AT3G29078, AT4G03010, AT2G19120, AT4G14615, AT5G06278, AT2G13730, AT3G27520, AT1G35570,
AT4G24480, WRKY55, AT4G00005, CYP724A1, SERAT2;2, AT5G15950, AT4G00910, AT5G10980, IPK2a, AT1G56385, AT1G03730, AT1G33890, AT3G61490, AT3G29635, AT1G67280, WRKY57, DRT101, AT1G65150, AT1G52110, AT4G09880, CIPK25, AT4G06639, AT1G52825, AT2G22345, AT1G63770,
PAB2, TCP11, AT4G18820, AT3G50230, MGP, AT1G53060, AT1G58602, CYP71B22, AT5G61530, AT1G52415, AT1G53410, AT1G42430, HB4, SKOR, AT3G05155, BGLU15, AT5G19440, SCPL51, AT4G11630, AT2G40980, AT2G14070, bZIP42, NET1D, emb2410, AT3G61389,
AT2G27505, AT2G14810, AT5G01030, AT4G03030, AT4G05494, AT1G14315, AT3G45990, AT5G60680, HGL1, AT3G28310, AT4G37900, AT3G22940, AT5G35912, AT3G57400, ABCG41, BUB3.1, AT5G07310, EMB25, SUC1, AT5G01350, AT2G24513, UPL4, AT4G31280, SHI, AT1G03350,
SQP2, AT3G44980, ECA3, AT5G47170, AT2G34350, Cand7, AT1G65210, BRS1, GT72B1, PUP3, AT3G60340, REV, AT5G38005, AT1G61255, AT1G69570, AT5G41350, AT1G76270, UBP14, HSF4, AT2G44010, HSF1, AT1G24210, MS5, AT5G01050, AT4G38730,
RPS2, AT5G20580, P5CS2, AT2G43550, NUDX27, PRX52, SMAP1, ARF17, AT2G04540, WRKY23, AT5G03250, AT1G79520, AT4G28290, AT2G35880, GolS1, AT5G12470, GGT4, AT1G50080, AT1G61065, ESD4, AT3G55350, SVL4, AT1G26796, UMAMIT34, AT3G06660,
MIR162b, RBP47A, AT3G60920, FY, DIS1, AT5G65600, TRM22, CID8, AT2G24560, AT4G08190, AT4G23364, ABCF1, AT5G16870, AT3G28915, AT1G50732, ABCG4, AtVEX1, AT1G56300, ACDO1, AT4G19420, VAP27-1, PUB17, HB34, AT2G24690, AT5G10020,
LSM3A, AT1G13605, WRKY42, AT2G18070, AT1G04570, AT5G08240, ADF1, AT5G50130, AT1G36485, AMS, AT5G19960, AL5, AT1G44160, AT2G12900, AT4G11540, AT5G41940, SNF7.2, AT5G67550, AT2G07640, XPB1, AT1G48400, TRFL8, STS, FUS12, AT4G17660,
MEE3, CRT3, AT5G20810, AT1G43760, AT4G17900, AT4G35725, NDPK2, ERD6, Phox3, AT4G00114, WRKY75, EXPA4, AT3G45540, AT1G22720, MES17, AT2G45670, AT4G38790, AT4G32420, FRS7, AT3G02480, AT1G58070, APY1, AT4G39270, MPK10, AT1G52191,
AT5G37017, AT3G21950, AT2G01790, PHT1;3, ftsh3, AT5G43260, AT5G35073, HY5, XTH31, AT3G26511, ILL3, BTI2, AT4G12410, CIPK23, KT1, CBSX5, ZPR2, AT2G25220, PCFS4, AT5G49215, AT2G10590, AT2G12905, AT1G43570, AT3G32360, AT2G41380,
AT1G30430, AMY3, AT3G29633, AT3G27220, SDH4, AT5G10970, MEE11, AT5G01260, AT4G06599, STY2, AT3G18430, AT1G42480, NAPRT1, AT4G35905, AT5G16120, TINY2, WRKY29, SRS, AT5G60670, AT1G42680, AT4G13615, DWF1, CYP71B27, EMB2761, AT5G01860,
AT5G62623, ATIM, AT5G42360, AT5G38070, AT1G06890, SCRL23, AT2G19930, PLAT3, CPK1, ATK4, AT1G14340, AT4G12540, WAVE5, TCP10, AT5G64950, GSTF11, SHN2, TRX2, AT3G44690, AT5G66770, AT3G29639, AT5G47800, AT5G41300, AT1G33790, AT3G14260,
sks7, SYP131, AT3G52905, ATG8C, AT1G47860, BBX21, AT5G25240, AT4G28300, FKD1, AT5G49320, AT3G14780, DEG6, AT1G68350, ROPGEF8, AT4G08395, ARI9, RPS28, AT5G28465, MYB47, AT5G45700, AT5G13770, TMKL1, AT1G28305, CYP71B30P, NAC050,
AT3G13594, AT5G37250, AT1G76728, AT3G19300, AT5G37310, NPY3, AT3G42590, ST4C, AT3G47210, GAPCP-1, MPK20, AT5G28225, SUT4, AT3G11890, AT1G19500, AT3G32021, AT5G48490, AT2G37120, TCP3, AT2G41790, AT1G23180, TRM23, AT1G15940, AT1G68710, AT5G50010,
AT5G25305, AT1G03180, AT5G53640, NERD, AT5G45450, AT1G75000, RAD9, AT5G51800, AT5G45276, AT4G06676, EXPB3, CSLA03, AT2G16110, CDS1, AT1G21510, EPR1, AT2G19180, AT2G10256, AT1G28070, BPM3, AT2G25530, AT1G10747, SBT5.4, ATK2, CCR3,
MIR166e, TPR2, PRXQ, AT4G03420, RD28, RDR1, ABCC2, AT2G23780, TPK1, AT1G70870, SCL13, AT1G68160, AT2G44120, MIR831, EIF4A-2, AT3G02490, TT12, ALD1, SUVH7, ROPGEF10, NUDX25, ERF1, AT2G05390, AT3G13760, PP2-A9,
NIMIN-2, BSL1, TEL2, AT5G38895, AT4G14650, AT3G47090, pPLAIIIbeta, AT1G71691, AT3G45256, LPA2, 4CL2, HAP8, AT3G43432, AT5G39010, FUT13, AT2G16980, SRS5, UBQ1, AT5G56075, AT4G08760, AT3G49140, AT5G66560, AT5G03900, PAB8, AT4G17070,
PUP15, MLO2, AT1G77040, AT2G27060, AT1G05550, ATZW10, GSH2, AT5G46120, AT4G37240, AT3G30703, AT1G28007, AT3G58440, AT5G27860, AT4G32475, AGL61, PARC6, PKT3, AT1G23000, AT2G33350, AT5G51812, EMB2820, AT5G62560, AT4G30150, AT2G32710, AT1G11362,
AT2G41770, AT3G22910, AT4G17180, LYK3, AT5G19060, MRPL11, NFU1, AT5G41750, GSL12, MEE44, AT1G70640, WOX12, AT1G73920, AT1G76740, AT2G24735, AT2G12083, HEME2, AT4G19530, SK 11, SPP2, AT1G42385, AT4G34760, AT5G04460, AST91, PMD2,
AT4G30130, PAL3, AT5G27603, AT3G51320, PP2-A6, ILP1, AT3G48745, AUD1, ACS, AT5G14430, AT3G01810, HCS1, AT4G26020, UBQ4, AT2G30450, AT1G41870, AT1G21350, AT2G13170, SIP4, AT2G33509, AT2G02498, ADK2, AT1G27110, AT1G18210, AT2G27730,
AT5G32850, AT4G31330, AT4G19510, AT4G04745, AT5G36080, AT2G27775, AT4G00600, AT4G33700, AT2G41730, RbcX1, AT5G35580, AT4G04600, AT1G64880, AGL46, AT1G36580, PGK1, AT1G36936, PNG1, AT1G75090, AT3G19890, SDG14, AT3G07790, AT4G21880, UBC29, ESE3,
AT4G04985, PAP15, AT3G59695, AT3G25014, EXO70G1, THAS1, NRPE5, LSH3, AT5G56920, AT5G61470, AT1G07901, AT1G01840, AT5G37440, AT3G24840, AT2G41330, AT4G36150, AIRP2, AT5G32404, AT5G25230, AT4G20200, ARO3, GMI1, AT5G33624, AT5G46040, AT3G59200,
AT2G25605, AT2G38260, GRP9, AT1G32520, AT1G63580, AT1G72570, AT4G00130, ECIP1, AT3G60520, AT2G23321, AT2G20515, AT4G31248, AT1G43675, AT3G01860, AT4G25210, AT3G19880, RPP4, BLH5, PGY2, WRKY64, FANCM, AT1G62050, ACBP5, BRCC36A, AT3G21338,
AT1G77145, CPK7, AT4G12640, LBD38, ALE2, AT4G13580, AGL12, AT5G06610, AT2G06980, UBC10, AT1G51240, AT1G58242, AT5G51110, EHD1, AT2G13440, AT2G34140, AT3G02300, HMA2, AT5G16280, AT2G04230, TL29, AT2G22805, IAGLU, SDR1, ICK1,
AT1G35780, ATL5, AT3G02630, HYR1, AT1G50110, AT5G53600, AT1G76360, AT5G03795, AT1G35690, PAP19, AT3G19800, PGR3, AT3G48060, NADK2, AT1G65940, AT2G24810, AT2G04036, IRX14-L, AT4G08790, AT1G47740, AT1G50180, AT1G69660, AT5G31412, AT2G34200, AT4G09950,
WRKY65, AT3G07750, AT1G69140, AT3G21970, AT5G45200, AT2G20050, HMGB1, ACBP1, AT4G09930, AT2G33707, AT3G16880, LOG1, AAE3, AT1G21010, AT5G40540, AT1G75510, AT4G30180, AT5G22555, AT3G15040, CSR1, AT2G10830, AT4G09390, AT3G42245, AT2G28330, AT3G52490,
AT4G22440, AT3G14920, AT5G36240, ARF4, SWEET9, SEC8, AT5G28497, FACT, AT5G02890, AT3G05410, AT4G14390, ABO5, SS2, AT1G21475, MEE23, AT1G27860, OFP18, AT2G17540, AT5G22810, AT5G33360, AT3G28260, APT1, AT5G59770, AT4G12050, AT5G51270,
AT1G12938, WRKY47, AT1G70949, AT1G74680, PYK10, AT1G54220, MGT9, PHS1, AT1G76460, AT3G18870, LOL2, AT1G54310, AT1G65810, AT3G43500, PAB1, AT1G27900, AT1G75990, AT3G32894, CSLB06, AT1G31150, UBP5, TGA10, AT5G03705, PIL1, AT2G34020,
AT4G22990, MYB95, AT5G35932, AT1G55915, AT5G60430, MYC3, AT1G76800, AT3G29265, AT5G56560, CJD1, AT3G57210, CYP707A1, AT1G22040, UGE3, AT5G12360, AT1G13380, CIPK8, PAPS3, AT4G00905, AT1G12180, AT2G04250, AT2G43260, AT4G06619, AT1G80690, AT4G25280,
MIR866, AT4G14290, AT3G46086, XTH21, MAPKKK20, AT4G37380, AT3G44805, AT2G35250, PTF1, AT4G32930, POK1, AT4G09580, AT1G20890, AT1G75260, AS2, BSK7, AT5G42190, AT3G27050, RBP1, AT2G03900, TCL2, AT3G03880, LCR39, AT2G20650, AT1G09460,
AT4G26540, GPAT5, AT1G62490, AT5G16286, AT4G05497, CDC20.4, AT5G16470, THO5, PIP2;5, AT5G11220, TRM7, AT2G03080, PHO2, APY2, AT4G30790, ARR15, ABS2, AT2G05340, AT5G01335, AT5G57410, AT3G58380, AT5G34925, AT5G40810, OPT5, AT5G62080,
AT2G32730, AT3G48410, LCR66, AT3G11370, AT1G15560, EGL3, AT3G59610, 2-Cys Prx B, AT5G49665, AT5G14500, ERD7, AT5G23850, PUB43, AT3G22072, AT1G44740, AT5G41060, AT1G36320, NHL2, AT3G18773, AT3G46610, AT2G21310, AT3G58800, VIM2, AT3G27950, EXPA9,
AT4G21437, AT1G72700, AT2G23755, LrgB, AT1G03830, F8H, MYB79, AT3G27700, AT2G02630, AT2G38304, BPC2, YDA, NIK2, AT2G45850, AT5G50420, AT1G42710, AT3G47890, AT3G28956, AT1G37999, GSTT1, AT1G02110, ATL4, AT4G03376, AT1G32220, AT5G52750,
CYP702A8, AT4G10370, AT5G16800, AT1G64620, RGF4, EDA14, LSU4, AT5G50011, AT4G23380, MEMB11, AT3G33151, AT1G66250, GONST5, TBL45, GRF5, CalS7, AT1G21738, AT4G17940, AT3G12040, AT5G41800, EMB2775, PLL4, VAMP721, AT5G08540, IPT7,
AT3G16230, AT1G71690, AT1G18130, AT1G74010, PPC4, AT1G19025, AT5G58375, AT3G26890, AT1G62301, MAP65-1, AT4G06549, AT3G26935, AT1G76350, AT1G53935, HB-8, RHC2A, AT5G44270, AT4G12426, NIK3, AT5G07040, POR C, AT3G30220, AT5G44350, ATB' GAMMA, HVA22F,
PPX2, AT2G11640, AT5G27900, AT3G22530, AT1G80870, ENDO2, AT3G47370, PRP4, AT3G42545, RAV1, AT3G05940, AT4G30660, PCN, LBD27, AT2G23118, YAB3, MDAR4, AT2G30890, AT1G48330, HSP1, AT1G15170, AT4G18690, AT3G59040, AT1G53345, AT3G25233,
AT5G37175, AT1G30473, AT1G10900, AT3G49040, AT2G26810, HAT14, NIT1, AT4G02950, AT1G32110, CKX1, CPK21, AT1G32030, AT1G14755, AT5G05670, PCK1, AT2G37880, AT2G22760, ZIP10, IQD22, SULTR2;1, AT2G02370, AT5G24580, AT3G53070, ARA6, SAMC1,
NRPB8B, AT5G35475, AT2G21720, AT4G13730, PHT1;9, AT5G65300, AT1G28375, PIL2, HK2, BGLU16, MIR162a, AT3G43960, AT1G09920, AT2G19960, AT5G25590, AT4G22030, GA2OX4, AT5G38160, FLN2, AT3G13610, AT2G17810, AT5G62260, AT3G31440, GDI1, AT3G03170,
AT5G58300, AT4G06670, MIR417, AT1G66440, AT5G28823, AT5G48350, AT1G13607, AT3G48131, MIR166g, AT5G20460, AT2G31620, AT3G24929, AT3G25850, AT5G28916, AT5G25265, AT5G49015, AT2G39170, AT4G27450, FAO3, AT2G40240, GASA6, CPK25, TOE3, AT5G26710, AT5G54460,
DJ1F, AT1G73760, UMAMIT14, SPA1, AT4G15020, NAC046, AT5G40270, CPK30, OCT5, AT2G05518, AGP12, AT1G72240, AT2G16018, AT4G17587, ANK, PLP6, AT1G30016, AGL71, CF9, AT3G54060, COPT1, AT3G04721, AT4G33770, RHA1A, AT1G14205,
AT1G06340, AT1G51520, AT2G30830, AT4G19250, AT1G61090, SADHU8-1, AT3G51560, KNAT6, AT5G12000, AT4G37510, AT1G18470, AT4G39970, AT4G32800, AT5G55580, AT1G43980, BRG2, AT5G43745, DVL21, AT3G44450, ELIP2, AT3G15900, ABO1, AT2G46910, AT3G29305, MCA1,
AT5G20600, AT2G16760, AT4G08692, CRK39, HKL1, MSL3, AT4G04693, AT1G52460, AT4G10940, AT5G05020, SEF, NAC085, GUT1, BGLU24, AT5G20110, LCR29, AT3G45760, MGL, AT4G38670, AT3G52220, TPPH, AT4G27900, HB33, AT5G53740, AT5G06700,
AT-HF, AT5G45230, EDA21, ATSYP24, AT4G00975, AT3G43490, DAD1, ARFB1C, ABCB19, AT4G03200, AT4G19150, BAG6, At17.1, NHX6, AT5G04980, AT3G43144, AT1G48590, CYP71B18, SIB1, SAG20, AGL79, AT2G09900, AT5G42405, PVA12, HON5,
AT3G51290, AT5G64600, AT4G22233, AT3G04590, AT5G17680, AT4G01975, AT3G56140, BRC1, AT5G11350, AT5G13370, ATR2, AT3G16330, ARR11, bZIP23, AT1G15670, AT3G27968, AT1G56640, AT5G60590, AT1G79190, HB30, AT5G16010, FAF2, AT1G57765, SAUR36, PPC3,
PGP10, MIR426, AT5G44260, ATH1, AT2G40004, AT4G37190, AT5G65207, AT5G58160, emb2746, AT1G20823, AT1G08710, HB21, AT5G18755, AT4G30993, BAG7, AT4G08455, AGO10, PK3, LCR62, AT2G14520, AT4G13572, RGXT1, AT1G73040, CYP705A18, MIF3,
VAMP713, INT3, CYS1, AT2G27375, MYC2, AT5G34880, RH1, AT2G09960, AT2G19385, Fh5, AT2G09956, WR3, ATARD2, MIR393a, AT4G07874, AT5G11960, AT5G24880, SRF1, SOS4, AT1G25300, AT3G30859, AT1G05430, AT5G02460, emb2734, AT5G46780,
SKS2, AT5G46620, AT4G38200, AT1G26550, GSTU4, AT1G47765, AT3G09380, AT2G42300, AT1G13670, MIR160c, PME1, BPC3, MIR399c, SMP1, MEE9, GXMT1, AT4G21950, AT1G20100, WRI1, AT1G27330, sks4, AT2G15020, WIH3, AT4G07841, BFT,
AT1G74770, CYP715A1, AT1G68240, AT5G38437, AT2G25780, AT1G26680, AT2G21020, EXPB1, GRP18, AT3G02120, LACS3, AT1G01300, CYP79C2, AT2G07210, PSB27, MPK16, AT3G30837, NAC103, AT4G08765, AT5G38820, AT3G59590, AT2G18465, AT3G47380, AT3G52130, AT3G54570,
AT4G12670, TET6, AT5G42504, AUR1, AT3G56770, BGAL1, AT4G14380, AT2G39000, UGT76B1, AT1G75200, AT5G57610, PARG2, AT1G48750, AT2G30840, AT2G32235, AT3G16750, AT4G37280, AT5G05830, AT4G08750, AT3G33293, AT3G60610, AT5G53100, WPP3, AT5G56260, UCNL,
AT4G23770, AT1G75980, AT1G66855, AT4G04972, AT4G37860, AT4G02200, PIP2;8, AT3G08030, AT4G26390, AT4G26400, RTNLB3, AT1G47360, ChiC, AT4G04953, OXP1, AGL90, NUDT18, AT4G06646, KNAT5, AT3G18510, AT1G05020, RBP45A, AT4G22758, AT5G17070, AT1G77765,
AT5G01732, AT1G32860, MIR169j, AT2G18780, AT5G47970, AT5G65040, TK1b, PRR1, PPI1, AT4G37220, AT3G52460, NF-YC3, AT1G63430, DPL1, RBL, ATR, AT2G05980, AT4G11375, UMAMIT21, AT2G25690, AT5G40310, AT1G25390, EXL2, AT1G17495, AT4G26980,
AT4G14620, AT4G30310, AT5G56430, AT1G23940, AT4G24550, BST1, AT4G14358, RGF1, RABH1e, GPX2, AT4G38080, AT1G40089, AT3G22136, SGS3, AT5G56530, AT3G28540, AT1G44150, bZIP7, PDS3, MYB107, EVE1, CYP79A3P, AT1G62320, AT4G10680, AT1G11660,
DGK4, UBQ14, SP1L3, AT1G10690, VPS15, AT2G01630, ARL, AT3G12965, AT5G13590, AT2G14110, AT1G56500, AT5G67040, AT3G05725, TLP3, AT1G34405, AT3G46320, CYP78A9, AT5G14480, AT3G01961, AT1G54440, AT3G16820, AT5G38080, AT3G11930, AT4G03566, AT1G62310,
AT3G03852, BGLU1, AT3G25260, AT4G19440, AT5G23212, AT3G42320, AT1G36942, AlaAT1, AT5G67265, MIR472, AT2G16940, AT4G16650, AT1G42590, GSR2, AT5G37560, LIS, AT2G26860, AHL20, AT3G42160, SYN3, SUVH4, AT1G10740, LTL1, AT2G32905, AT4G06537,
AT5G39380, AT1G35350, MIR168a, AT1G47810, PEP, AT2G43500, AT3G57160, AT3G59650, EBS5, AT1G04140, AVP1, AT1G67520, AT2G37600, PAD4, AT2G03640, AT1G62420, AT5G43830, RK1, AT5G49440, AT5G57730, AT5G66740, AT3G26140, AT1G04300, BSK5, AT5G35756,
AT3G27883, AT3G43610, ATGP4, AT5G38275, URED, AT1G50630, AT5G27560, SSL3, AT4G26490, VAL3, CLE43, AT2G11450, ZML1, RTE1, AT4G24750, AT4G09860, AT5G41030, AT4G02940, AT2G15590, AGB1, LHT1, AT3G06035, AT5G14580, AT3G10116, AT3G24710,
AT3G49725, AT1G22440, AT1G71700, MYB104, CER2, AT1G11120, AT3G22415, AT2G12760, AT4G33110, RHS19, AT4G06512, AT3G60670, AT1G45207, AT3G50695, AT2G36280, AT3G48235, AT4G20390, OCT4, AT2G32240, AT2G26692, AT1G38550, AT5G38975, AT2G22210, RBCS1B, AT3G28005,
AT3G55590, BLI, AT5G07685, AT1G35980, AT4G33830, AT3G53980, AT3G03460, LpxB, TGA7, AT5G60700, AT2G40116, AT1G21835, AT1G63490, NDL2, EMB2279, AT3G24210, CRK, AAE16, AT2G10650, AT3G13062, AT4G12740, scpl35, AT4G16490, AT2G28510, AT3G25910,
AT5G20100, AT5G48500, AT1G62840, AT3G56930, AT5G34846, AT1G03220, AT1G78820, TBL39, AT3G11964, AT2G14660, AT1G63820, AT3G60580, NADK1, TGA9, AT1G64235, AT3G18500, AT2G05270, AT5G48680, AT5G17795, AT5G20181, AT1G54980, AT2G40520, AT5G28470, AT1G40078, AT2G32785,
AT1G34420, LBD33, PTR4, CLUB, AT1G58120, AT5G46430, AT5G43403, AT5G53588, AT1G04480, AT3G55410, AT1G15860, AT5G43800, AT5G29613, AT4G32378, AT4G16008, AT1G08760, AT1G05540, AT5G39785, AT4G11670, AT5G55780, GRI, AT1G44920, AT5G45570, RKP, UGT84B1,
AT4G12490, AT5G50860, DGS1, AT3G17920, AT5G35735, BBX19, UBC5, CH1, AT3G43280, AT2G34186, HUB1, PREP2, AT2G04100, AT4G07790, PAP25, AT5G08075, RALFL8, AT2G10910, BEH1, AT1G01080, RABA5E, AT4G22740, AT1G72600, AT5G42567, SPPL4,
AT1G23201, AT1G10682, CYP78A5, AT5G49470, IDD5, PP2-B14, AT2G21188, AT4G05635, FUT2, AT3G02220, AT5G27705, PP2-B11, AT4G07720, AT2G19610, AT2G43871, AT4G37250, TET12, AT3G30391, AT2G01240, AT2G22690, AT5G62865, AT4G11450, AT1G47813, AT5G54020, AGO1,
AT2G34360, BIO1, AT3G55240, AT5G48465, AT2G12610, AT4G17540, AT5G33415, AT2G39320, AT1G05805, AT1G16950, AT3G10750, AT1G67200, AT2G38630, CYP89A5, SLK2, AT1G61850, AT3G13310, AT2G16535, EEL, AT5G28190, APC4, CVL1, AT3G26539, AT1G29090, AT3G61820,
AT5G12060, AT1G48730, FRA3, TPR7, AT2G48020, AT4G37290, AT3G43620, AT3G31310, IQD29, AT3G52527, AT1G02660, AT2G28200, AT1G70518, CYCT1;1, AT1G70450, FLA15, AT3G14410, AT1G43171, AT4G39230, AT5G51590, AT4G11340, PGIP1, AT1G03720, AT3G49150, AT3G17900,
AT5G15265, ARF16, AT4G24030, AT4G10300, AT5G40595, SYP23, PROPEP2, AT2G31751, AT1G61660, TBL19, SWEET13, AT1G20910, 5PTase14, AT5G14980, MAPKKK16, AT1G42130, ATKRS-1, SCR, INO80, AT3G47910, AT2G10990, AT1G07440, AT5G51670, CRK3, SWEET3,
AT5G45020, CLE1, AT2G42360, AT3G43623, AT4G02340, AT3G23040, AT1G27595, AT5G17820, AT3G28550, AT1G65032, AT2G19290, AT2G17990, AT2G10760, AT5G05010, AT1G05370, AGP26, AT5G27902, PGP1, AT1G30050, ABA4, AT2G12557, DIM1B, AT4G14990, AT2G20060, AT2G31080,
AT1G65850, ATHB-15, AT1G29370, AL2, AT2G30480, AT5G37140, MAKR2, AT2G25650, AT3G13560, AT1G76660, AT3G06180, DMC1, AT3G46186, AAE17, AT5G41760, SWEET10, GCP4, SWEET8, AT1G14480, AT3G13510, UBC31, AT5G13210, DHDPS1, RBR1, AT4G02180,
AT5G24316, AT3G47295, AT3G58660, AT1G28080, DTA4, FLA12, AT1G13635, AT1G56090, TFL1, AT3G23870, PKS2, AT2G47780, GT18, AT3G25495, AT1G05950, PHR1, GulLO2, AT2G42320, AT3G30848, YSL1, AT5G50410, CYP735A2, AT2G15520, AT5G26730, AT3G23190,
AT4G29640, LFR, AT2G34340, AT1G66180, AT3G03670, ARI10, OFP9, AT3G43425, AT1G78110, AT3G45160, AT3G21080, AT3G19390, PGSIP1, HAE, LCR43, EMB1080, AT1G28327, AT4G16180, LCR69, MPK15, AT1G57670, AT2G32487, AT4G22212, AT3G54390, EXPA23,
AT1G16180, AT4G39870, AT5G38220, CK1, AT1G13550, AT4G25920, AT5G67390, AT3G04130, AT3G20260, GDU5, AT2G18580, AT5G39205, ABCG2, AT3G52270, AT5G50000, AT1G04330, AT5G50012, AT1G50020, AT4G03813, DAR5, AT1G31490, MYB39, AT1G52820, AT2G12407, AT1G14600,
TLP9, AT4G20430, AT1G09010, AT3G22421, OMT1, AT1G29000, CYP86A4, PSS1, BGAL3, AT2G31130, AT5G46170, AT4G20800, AT4G01671, AT2G13143, AT5G52530, AT5G41900, CDPK19, G3Pp1, AT1G35370, AT4G20320, ARO1, AT2G17460, AT3G12981, AIG2, HB24,
AT5G08450, AT2G16210, AT3G43315, AT3G21670, AT1G55530, AT1G65760, AT3G09850, JAZ10, ABCG1, AT1G80750, AT5G16230, AT1G77060, AT1G54660, AT1G18410, AT4G34380, AT4G32620, AT1G73130, AT5G60630, AT3G47190, AT5G44220, AT1G26930, SRO2, ST2B, AT2G42970, AT3G21100,
AT4G02715, AT2G41020, AT1G33300, G6PD6, AT5G38900, AT3G30885, CYCA3;3, AT5G06330, SRS6, AT3G53470, AT2G02170, HS1, AT1G35146, RALFL4, AT4G32990, CIL, AT1G49370, AT5G16520, AT1G64700, AT1G07580, AT4G35380, NAC007, GUS2, AT3G44717, AXR1,
ABCG9, AT3G61900, AT1G79630, AT4G31240, AT4G01600, AT3G63020, AT1G53070, AT2G26450, AT1G59835, AT5G57910, AT4G29035, AT1G27260, DPB, WRKY70, UBL5, SCP2, AT4G04260, AT3G09080, AT5G58390, AT3G28960, AT1G55050, AT5G53030, RLP24, nMAT1, AT2G16385,
IAA1, AT1G31540, XLG1, AT2G30160, EME1B, AT1G43770, APT4, AT4G06553, AT3G13340, AT2G04750, AT2G28660, AT5G53048, AT4G17713, UGT74F1, AT4G23110, HPT1, TSM1, AT1G55380, AT1G58130, AT2G11200, BOU, AT1G58090, SCPL11, AT1G74060, AT2G37510,
AT1G58400, LUP2, AT3G18640, AT4G16155, GALS1, AT5G36001, AT5G11340, PAPS1, AT5G67340, MNS3, AT2G46455, PUM12, AT4G14820, AT5G60978, CIPK1, AT1G55960, AT1G70020, AT5G49555, NHX5, AT2G45590, AT2G24530, AT5G67350, AT5G52901, AT1G68360, AT5G04270,
AT3G44245, SEX1, AT2G19582, TOPP5, RCI2B, AT1G36140, AT3G22540, AT3G24240, AT4G06636, AT4G10810, AT5G10455, AT5G48290, AT1G35210, AT1G80170, AT1G28160, AT1G61420, CRK1, AIG1, AT5G53880, ROL5, AT5G12400, AT2G38255, PFA-DSP2, AT1G48625, GL2,
AT1G13390, AT5G28285, AT2G38025, AT5G66440, AT4G22980, AT1G51990, AT4G23740, UMAMIT1, UNE1, AT3G23600, AT3G06995, PTB3, AT5G44578, AT1G17230, CESA2, EXT3, EXPA19, AT2G29040, AT1G54850, AT3G14430, PLDDELTA, ESE2, AT3G61660, AT3G32940, AT5G65100,
WAVH2, AT1G70970, AT3G59450, AT5G41420, AT5G42720, LCR33, AT2G20142, ADT1, TAFII15, AT1G04720, PRP40C, AT1G52180, AT4G07970, AT5G24313, AT1G61730, AT2G12330, BAS1, AT3G05415, TAF12, AT5G17233, AT4G31460, AT1G33710, EXGT-A3, AT3G29060, NAC052,
AT2G01913, AT3G07270, AT5G02640, RPL9, HVA22G, TPST, TGG2, cPT9, PRK2A, AT3G48900, AT3G60200, AT4G34540, AT4G04423, AT3G42255, AT2G01060, AT1G44191, AT4G20310, AT3G26000, AT3G08620, AT1G63010, UMAMIT35, AT3G06280, AT1G63230, AT4G07510, AT2G14450,
ATM1, AGL23, AT5G41500, AT3G51470, AT1G26850, AT3G51075, AT5G02580, scpl20, AT3G52580, AGO7, AT1G32890, AT2G36700, TT1, OFP16, AT3G44400, MIR169g, SNM1, AT3G62725, AGL87, PUP5, AT3G19200, AT1G48150, AT4G03260, AT4G10655, AT3G02070,
ALDH7B4, AT4G12820, AT3G18777, ERD5, AT5G37480, AT3G31367, AT1G56242, LCR12, QUA1, SCPL13, AT3G16020, SCRL2, FIP37, AT3G57710, AT2G28440, AT1G78520, AT5G27550, AT5G17440, GLR3.5, PAA1, PQL3, UCP5, ABCC1, AT2G47200, AT2G40620,
AT4G24590, NIA1, NAC101, AT5G46730, TPPI, AT3G26934, AT4G31115, VPS60.1, AT5G54360, WIP1, AT1G02074, SULTR1;2, AFP2, YUC3, AT1G32600, AT2G05820, DRM2, UGE2, AT2G31290, LBD29, AT2G01372, AT2G37160, AT5G37540, AT3G10470, AT4G26365,
LARP1b, PLT1, AT5G01760, SWEET7, bZIP2, WUS, AT5G46000, CSTF64, AT5G52355, AT1G11572, AT3G02610, SGA2, AT5G54400, AT5G55856, ASL15, AT1G75880, AT4G19570, AT4G21240, AT1G54070, AT5G48630, AT4G10650, MIR839, AT3G63233, AT3G60910, AT4G17720,
SULTR1;3, IND, AT3G57900, GATA19, AT3G29153, ACO2, AT4G38810, FUS3, AT2G01480, DUF 10, AT4G19580, AT4G18660, VLN4, GLTP1, TIM44-2, AT3G09140, UBC3, AT5G13090, AT4G11290, AR401, AT5G66600, AT1G29470, AT4G18460, AT5G41401, SULTR3;4,
AT3G48760, BCCP2, AT5G47660, TRM31, AT3G51280, TBL26, AT1G75890, AT3G04490, AT3G45720, AT2G03000, AT5G35945, AT1G48970, AT1G24485, AT2G22720, ORC6, AT5G25080, PUM3, AGL21, DAF1, AT5G38096, AT5G49152, ACI1, PIN1, RIC2, AT5G20000,
AT4G07031, AT5G06470, HB17, BGAL12, IAA28, BGLU2, AT4G22785, AT1G54840, AT2G16180, AT2G36970, AT2G23330, AT4G14780, AT3G03730, MYBL2, AT2G32550, AT2G45540, AT3G27350, AGO9, PTR1, AT5G67411, AT5G44400, AT5G28253, NF-YA8, ERL1, AT5G04910,
LHCB2.3, TRM5, AT2G23171, AT3G19550, BAG1, MIR405a, AT5G37476, AT5G01720, AUR2, NRAMP3, EXPA22, AT1G68340, AT2G48160, AT1G54460, AT5G50290, AT5G49334, AT2G34950, AT3G21480, AT3G04990, AT5G44720, AT3G30820, MIR166f, IQD26, AT3G27809, EMB1923,
TIR1, BHLH32, MUB2, AT1G17340, AT1G65020, AT2G20330, AT5G04120, AT2G24390, AT2G37035, NPC2, AT2G13460, AT2G23680, AT4G37095, AT5G33428, AT1G76940, AT3G45555, APRL6, SSN2, AT2G30984, AT3G14580, AT1G69790, AT4G38050, DMS11, ZFP3, AT3G15720

Transcription factor: DOF4.5 (AT4G21080)
